GO term: thiamine transmembrane transporter activity
Species: Rattus norvegicus
Database: Gene Ontology annotations
Description: Enables the transfer of thiamine from one side of a membrane to the other. Thiamine is vitamin B1, a water soluble vitamin present in fresh vegetables and meats, especially liver.
Identifier: GO:0015234
Synonyms: thiamin permease activity; thiamin transmembrane transporter activity; thiamine permease activity; vitamin B1 transporter activity
Parent terms: is a vitamin transmembrane transporter activity; is a azole transmembrane transporter activity; is a sulfur compound transmembrane transporter activity
Child terms with annotated genes: thiamine pyrophosphate transmembrane transporter activity (3)
Aspect: molecular function
Evidence codes: IBA biological aspect of ancestor; IEA electronic annotation; ISO sequence orthology; ISS sequence or structural similarity

Genes annotated directly (5):
- Slc22a1 (solute carrier family 22 member 1): enables, IEA; ISO
- Slc19a2 (solute carrier family 19 member 2): enables, IBA; IEA; ISO
- Slc47a1 (solute carrier family 47 member 1): enables, ISS; ISO
- Slc22a2 (solute carrier family 22 member 2): enables, ISS; ISO
- Slc19a3 (solute carrier family 19 member 3): enables, ISO

Further genes annotated to more specific terms (3):
- Slc25a19 (solute carrier family 25 member 19)
- Slc25a19l1 (solute carrier family 25 member 19 like 1)
- Slc44a4 (solute carrier family 44, member 4)
